Organism: Rattus norvegicus
Source: Reactome, Enrichment Map gene sets
Note: members projected from human orthologs

Genes (11):
Il6st, Tyk2, Stat1, Cbl, Jak2, Stat3, Il6r, Il6, Socs3, Ptpn11, Jak1

Pathway: Interleukin-6 signaling
Identifier: R-RNO-1059683.1
